Organism: Bos taurus
Source: Gene Ontology annotations
Aspect: biological process
Evidence codes: IEA electronic annotation

Genes annotated directly (1):
- FAP (fibroblast activation protein alpha): involved in, IEA

Further genes annotated to more specific terms (9):
TGFBR3 EMILIN1 GDPD2 RECK DCN NOTCH1 CHADL TNFRSF1A DPP4

GO term: negative regulation of extracellular matrix organization
Any process that stops, prevents or reduces the frequency, rate or extent of extracellular matrix organization.
Identifier: GO:1903054
Synonyms: down regulation of extracellular matrix organisation; down regulation of extracellular matrix organization; down-regulation of extracellular matrix organisation; down-regulation of extracellular matrix organization; downregulation of extracellular matrix organisation; downregulation of extracellular matrix organization
Parent terms: is a negative regulation of cellular component organization; is a regulation of extracellular matrix organization
Regulates: negatively regulates extracellular matrix organization
Child terms with annotated genes: negative regulation of extracellular matrix constituent secretion (2); negative regulation of extracellular matrix disassembly (4); negative regulation of extracellular matrix assembly (1); negative regulation of collagen fibril organization (3)
